Gene list: TG(20:2n6/18:1(11Z)/22:6(4Z,7Z,10Z,13Z,16Z,19Z))
Species: Homo sapiens
Database: Harmonizome dataset HMDB Metabolites of Enzymes
Link: http://www.hmdb.ca/metabolites/HMDB53392
Set type: metabolite
Association: protein-metabolite associations by manual literature curation
Measurement: association by literature curation

Genes (34):
APOE, LIPF, LIPE, CPT2, CPT1B, CD36, LIPG, PLB1, MTTP, SLC27A1, MOGAT3, DGAT1, PNLIPRP2, CEL, PNLIP, CES1, CETP, APOB, MGLL, CPT1A, APOC3, DGAT2, LIPC, P4HB, PNLIPRP1,
MOGAT2, APOA4, MOGAT1, APOA5, PNPLA4, LIPA, LPL, APOA1, PNPLA3
